Kinase: MAP3K2 (mitogen-activated protein kinase kinase kinase 2)
Species: Homo sapiens
Database: PTMsigDB
Category: kinase substrate sites from in vitro kinase-to-phosphosite screens

Substrates and sites (31):
- ACTN1 (actinin alpha 1): T424
- CCDC86 (coiled-coil domain containing 86): S91
- CCT2 (chaperonin containing TCP1 subunit 2): T246
- CPS1 (carbamoyl-phosphate synthase 1): S835
- DCP1A (decapping mRNA 1A): S487
- DNPH1 (2'-deoxynucleoside 5'-phosphate N-hydrolase 1): S169
- EIF4B (eukaryotic translation initiation factor 4B): S406
- EPRS1 (glutamyl-prolyl-tRNA synthetase 1): S883
- FIP1L1 (factor interacting with PAPOLA and CPSF1): T420
- FOXK1 (forkhead box K1): S445
- G3BP1 (G3BP stress granule assembly factor 1): S231
- GTF2F1 (general transcription factor IIF subunit 1): T389
- HNRNPU (heterogeneous nuclear ribonucleoprotein U): S252
- INF2 (inverted formin 2): T1206
- KPNA2 (karyopherin subunit alpha 2): T73
- LPIN1 (lipin 1): S438
- LSR (lipolysis stimulated lipoprotein receptor): S337
- NUP98 (nucleoporin 98 and 96 precursor): T687
- POLR2A (RNA polymerase II subunit A): T1912; T1919; T1885
- PRP4K (pre-mRNA processing factor kinase PRP4K): S580
- RANBP3 (RAN binding protein 3): T295
- RPS28 (ribosomal protein S28): T38
- SETD1A (SET domain containing 1A, histone lysine methyltransferase): S470
- SRRM2 (serine/arginine repetitive matrix 2): S1648; S351; S353; S876
- SRSF6 (serine and arginine rich splicing factor 6): S301; S303; S297; S299
- SUMO2 (small ubiquitin like modifier 2): S28
- TOMM70 (translocase of outer mitochondrial membrane 70): S91
- TRIM25 (tripartite motif containing 25): S100
- UBA1 (ubiquitin like modifier activating enzyme 1): S16
- WNK1 (WNK lysine deficient protein kinase 1): S1014
- ZRANB2 (zinc finger RANBP2-type containing 2): S307; S310
